GOBP_NEGATIVE_REGULATION_OF_SYNAPTIC_TRANSMISSION
Mus musculus, MSigDB 2026.2.Mm, GO biological process

negative regulation of synaptic transmission

Exact source: GO:0050805

Members (89):
Il1b App Rapgef4 Tnr Bche Mdga1 Dag1 Gnai1 Kcnq4 Slc24a1 Drd1 Pmch Slc6a1 Lrrc7 Fmr1 Abhd6 Drd4 Srf Mgll Grm2 Htr2a Dgki Sorcs2 Cnr2 Ptgs2
Colq Shank3 Npy5r Stau2 Calm1 Grid2 Adipoq Hspg2 Drd3 Mapt Plk2 Drd2 Kcnb1 Mdga2 Adnp Slc24a2 Ptk2b Gabbr1 Pten Grm5 Vps13a Cd38 Gabrb3 Calm3 Nr3c1
Grik3 Prkn Pick1 Bdnf Grin2b Gria1 Drd5 Bcl2l1 Pirb Gnal Htr1b Sorcs3 Gnai2 Cnr1 Adcy8 Tprg1l Grik1 Pla2g6 Atad1 Arf1 Adora1 Slc6a4 Ager Shank2 Pcdh17
Grid2ip Cbln1 Ntrk2 Iqsec2 Grik2 Prrt1 Stxbp1 Myo5a Arc Htr6 Calm2 Ppp1r9a Gria2 Cntnap2
